# regulation of odontogenesis

Organism: Rattus norvegicus
Source: Gene Ontology annotations
Aspect: biological process
Evidence codes: ISO sequence orthology

Any process that modulates the frequency, rate or extent of the formation and development of a tooth or teeth.

Genes annotated directly (4):
- Msx1 (msh homeobox 1): acts upstream of or within, ISO | involved in, ISO
- Shh (sonic hedgehog signaling molecule): involved in, ISO
- Sp6 (Sp6 transcription factor): acts upstream of or within, ISO
- Pax9 (paired box 9): acts upstream of or within, ISO

Further genes annotated to more specific terms (20):
- Tnfrsf11b (TNF receptor superfamily member 11B)
- Edn1 (endothelin 1)
- Bmp2 (bone morphogenetic protein 2)
- Ngfr (nerve growth factor receptor)
- Mir875 (microRNA 875)
- Dmrt3 (doublesex and mab-3 related transcription factor 3)
- Prkcb (protein kinase C, beta)
- Runx2 (RUNX family transcription factor 2)
- Wnt10a (Wnt family member 10A)
- Csf1 (colony stimulating factor 1)
- Apcdd1 (APC down-regulated 1)
- Ift88 (intraflagellar transport 88)
- Bmp4 (bone morphogenetic protein 4)
- Rspo2 (R-spondin 2)
- Cd34 (CD34 molecule)
- Tgfb1 (transforming growth factor, beta 1)
- Apc (APC regulator of WNT signaling pathway)
- Fgf8 (fibroblast growth factor 8)
- Dicer1 (dicer 1 ribonuclease III)
- Ednra (endothelin receptor type A)

Identifier: GO:0042481
Synonyms: regulation of tooth development
Parent terms: is a regulation of animal organ morphogenesis
Regulates: regulates odontogenesis
Child terms with annotated genes: positive regulation of odontogenesis (10); negative regulation of odontogenesis (3); regulation of odontogenesis of dentin-containing tooth (15)
